Organism: Homo sapiens
Source: Enrichr library BioPlex 2017
Set type: proteins that physically interact with the named protein or belong to its complex
Resource: http://bioplex.hms.harvard.edu/

Genes (14):
IFNA21, PLOD1, MMP9, MSR1, COL8A2, CRP, MMP2, LYG2, COLGALT2, COL10A1, FGL1, C1QTNF2, COLQ, FKBP9

Set: COL4A2
